microRNA set: circadian rhythm
Species: Mus musculus
Database: miEAA, miRPathDB GO Biological process mature

microRNAs (5):
mmu-miR-206-3p, mmu-miR-378b, mmu-miR-463-3p, mmu-miR-1a-3p, mmu-miR-151-3p
